Relations of Homo sapiens PHF7 in MSigDB transcription factor motif sets, through Pathway Commons

PHF7 has its expression controlled by E4F1; MAX; MYB; MYC; REPIN1; TFAP4; TFCP2.